Organism: Canis lupus familiaris
Source: Gene Ontology annotations
Aspect: molecular function
Evidence codes: IBA biological aspect of ancestor; IEA electronic annotation; ISS sequence or structural similarity

Genes annotated directly (2):
- MAGI2 (membrane associated guanylate kinase, WW and PDZ domain containing 2): enables, IBA; IEA
- RAPGEF2 (Rap guanine nucleotide exchange factor 2): enables, ISS

GO term: beta-1 adrenergic receptor binding
Binding to a beta-1 adrenergic receptor.
Identifier: GO:0031697
Parent terms: is a adrenergic receptor binding
